# PMC11049012__F1

Organism: Homo sapiens
Source: Harmonizome dataset PFOCR Pathway Figure Associations 2024
Set type: pathway
Association: protein-pathway associations extracted from figures in published literature
Measurement: association by literature curation

BCG-driven activation of the bladder cancer TME involves the NFKB/TNFA signaling pathway and IRFs/IFN pathway (Pathway Figure Optical Character Recognition, )

Genes (10):
- CCL22 (C-C motif chemokine ligand 22)
- CCL5 (C-C motif chemokine ligand 5)
- CXCL10 (C-X-C motif chemokine ligand 10)
- CXCL11 (C-X-C motif chemokine ligand 11)
- CXCL12 (C-X-C motif chemokine ligand 12)
- CXCL8 (C-X-C motif chemokine ligand 8)
- CXCL9 (C-X-C motif chemokine ligand 9)
- MT-CO2 (mitochondrially encoded cytochrome c oxidase II)
- NIN (ninein)
- TNF (tumor necrosis factor)

Study: PMC11049012
Link: https://pfocr.wikipathways.org/figures/PMC11049012__F1.html
